# Sertoli cell differentiation (GO:0060008)

Organism: Danio rerio
Source: FishEnrichr library GO Biological Process GeneRIF
Set type: genes linked to the term through PubMed papers that mention both

Genes (10):
ptgdsb.1, sox9a, igf3, ptges, dmrt1, gsdf, lhcgr, pgr, amh, fshr
